Organism: Homo sapiens
Source: Alliance of Genome Resources disease annotations
Evidence codes: IAGP association of genotype and phenotype

Associated genes (1):
- UQCRB (ubiquinol-cytochrome c reductase binding protein): implicated, IAGP

Disease: mitochondrial complex III deficiency nuclear type 3
A mitochondrial complex III deficiency that has material basis in homozygous mutation in the UQCRB gene on chromosome 8q22.
Identifier: DOID:0080112
Synonyms: MC3DN3
Parent terms: is a mitochondrial complex III deficiency
